intermediate filament cytoskeleton organization
Canis lupus familiaris, Gene Ontology annotations

A process that is carried out at the cellular level which results in the assembly, arrangement of constituent parts, or disassembly of cytoskeletal structures comprising intermediate filaments and their associated proteins.

Identifier: GO:0045104
Synonyms: intermediate filament cytoskeleton organisation
Parent terms: is a cytoskeleton organization; is a intermediate filament-based process
Child terms with annotated genes: intermediate filament organization (63); neurofilament cytoskeleton organization (1); postsynaptic intermediate filament cytoskeleton organization (3)
Aspect: biological process
Evidence codes: IBA biological aspect of ancestor; IEA electronic annotation

Genes annotated directly (2):
- A0A8I3PBH5: involved in, IBA; IEA
- KRT18 (keratin 18): involved in, IBA; IEA

Genes annotated directly: involved in, IEA; IBA (5):
DSP, DST, EVPL, MACF1, PLEC

Genes annotated directly: involved in, IEA (5):
- KRT3 (keratin 3)
- PPL (periplakin)
- SACK1H (scaffolding CK1 anchoring protein H)
- SYNM (synemin)
- TOR1A (torsin family 1 member A)

Further genes annotated to more specific terms (60):
- A0A8I3PND8
- AGFG1 (ArfGAP with FG repeats 1)
- AGFG2 (ArfGAP with FG repeats 2)
- ATF2 (activating transcription factor 2)
- BBLN (bublin coiled coil protein)
- BFSP2 (beaded filament structural protein 2)
- DES (desmin)
- GFAP (glial fibrillary acidic protein)
- INA (internexin neuronal intermediate filament protein alpha)
- KLHL24 (kelch like family member 24)
- KRT1 (keratin 1)
- KRT10 (keratin 10)
- KRT12 (keratin 12)
- KRT127 (keratin 127)
- KRT14 (keratin 14)
- KRT2 (keratin 2)
- KRT20 (keratin 20)
- KRT23 (keratin 23)
- KRT24 (keratin 24)
- KRT25 (keratin 25)
- KRT26 (keratin 26)
- KRT27 (keratin 27)
- KRT28 (keratin 28)
- KRT31 (keratin 31)
- KRT32 (keratin 32)
- KRT33B (keratin 33B)
- KRT34 (keratin 34)
- KRT35 (keratin 35)
- KRT36 (keratin 36)
- KRT37 (keratin 37)
- KRT38 (keratin 38)
- KRT39 (keratin 39)
- KRT40 (keratin 40)
- KRT41 (keratin 41)
- KRT72 (keratin 72)
- KRT73 (keratin 73)
- KRT74 (keratin 74)
- KRT75 (keratin 75)
- KRT76 (keratin 76)
- KRT77 (keratin 77)
- KRT78 (keratin 78)
- KRT80 (keratin 80)
- KRT81 (keratin 81)
- KRT82 (keratin 82)
- KRT83 (keratin 83)
- KRT84 (keratin 84)
- KRT85 (keratin 85)
- KRT86 (keratin 86)
- KRT88 (keratin 88)
- KRT9 (keratin 9)
- LOC100683250 (keratin, type II cytoskeletal 3-like)
- LOC607206 (vimentin-like)
- NEFH (neurofilament heavy chain)
- NEFL (neurofilament light chain)
- NEFM (neurofilament medium chain)
- PKP1 (plakophilin 1)
- PKP2 (plakophilin 2)
- PRPH (peripherin)
- TCHH (trichohyalin)
- VIM (vimentin)
